# ZNF627 (zinc finger protein 627)

Organism: Homo sapiens
Source: ChEA3 tissue library, lymphatic
Content: genes co-expressed with the factor in samples of this tissue

Co-expressed genes (300):
RO60, ZNF518B, SBNO1, ZNF124, ZNF772, KBTBD7, KLHL8, RLIM, ZNF426, LIN7C, ZBTB39, ZNF736, AVL9, RC3H2, SLC30A6, TMEM184C, LNX2, TRIM23, ZNF805, RNF20, BAG4, ZNF14, KLHL11, ZNF470, ZDBF2,
PANK3, SPAST, ZNF552, KLHL24, GIGYF2, ZNF614, ZNF286A, EIF4A2, HBP1, ZMYM2, ZNF510, TCP11L2, ZNF624, ZBTB41, MED13, UTP14C, MIGA1, ZZZ3, POMK, AGO1, ERCC6, ZBED6, TAF1D, HSBP1P1, CBX5,
CDK19, ZNF829, ZNF460, GALK2, DCP2, DHX8, GNPTAB, TTC21B, VPS13A, VIRMA, GAPVD1, AP3S2, MTPAP, RMND5A, KDM5A, GTF2A1, ZNF549, ZNF417, STX6, GNRHR2, CCDC186, UBAP2, ZNF649, NBAS, ZBTB34,
AP1G1, CAMSAP1, ZNF658, SPRING1, GRIK1, TCAF1P1, NEXMIF, PRR14L, ZNF616, HECTD1, WDR74, EFL1, ZNF8-ERVK3-1, SMU1, RP11-28O3.1, PIKFYVE, SNRNP48, FNIP1, REST, PDHX, SF3B3, SAMD13, PDCL, RP11-1070B7.3, ZNF264,
AC127070.1, GDAP2, MAGT1, ELK4, TGFBR1, ZNF792, GSTCD, EIF4A1, ZNF431, NUP155, ZNF468, ARPP19, KRABD2, PCDHGB3, LLNLF-18A12.1, ZNF675, WDR3, AGPAT5, ARHGAP35, SNX30, DMXL1, ACVR2B, ARID2, FBXL4, ATP6V1A,
ZNF850, SCRN3, NDUFS1, METTL2A, CCAR1, BIRC6, CAND1, ZKSCAN1, ARFGEF1, CTC-461H2.2, UBXN7, ZNF177, UBAP2L, ZNF644, RASEF, ABHD17B, ASB7, ACTR8, ZNF254, MTNAP1, MGA, HOOK1, RNF41, METTL6, ZNF652,
FRYL, VPS35, FAABTP, ERCC6L2, ANKRD26, ZNF148, MTR, BLTP3A, HIPK2, GNL3, SNURF, LIN54, ZNF2, RBBP5, TRIP11, BRWD3, LCOR, FCGR2A, USP31, KANSL1L, RNF169, UBE2W, CDKAL1, FAM135A, ELAVL2,
NOP58, GDPD1, ZNF155, ATL3, ZNF451, PHLPP2, CDC5L, UFL1, EIF4A1P5, CLCN3, NUP58, IBA57, RBMX, KIAA0232, OPA1, SNHG32, RPRD2, RP11-108M11.3, TAF9BP1, IRAK1BP1, CCDC125, PIK3C3, PALB2, ZNF106, GTF3C4,
RP1-76C18.1, PMCHL2, MORC3, AC006499.1, AC006499.6, RELL1, INO80D, RP11-536C10.5, MTF1, ATMIN, SLC9A6, UBE4B, RAD50, GRPEL2, EVI5, SYP, SACS, CCNJ, PIGN, SIAE, MIB1, DENND11, LMBR1, CTD-2522B17.8, PALS2,
RACK1, UBN2, POU2F1, SERINC5, ZNF93, FZD3, EIF4B, HINT3, CNTNAP3P2, CYP51A1P2, LMBRD2, NOP56, TULP4, OR51C4P, INTS2, SNX25, RPGRIP1L, TMEM107, KLHL27, DBR1, CNKSR2, ZBTB10, ZNF134, ZNF230, NEK1,
AC006499.4, GPR137C, HERC1, CDS2, CTD-2537L20.1, TRPM7, TAS2R50, LRBA, UBR5, RP11-629O1.4, ZNF343, ZYG11B, SMG8, CLCC1, ZNF252P, UTS2B, VCPIP1, ZNF382, ZNF260, RP11-433A19.2, EXOC5, SOAT1, SLC39A9, CEP97, CCDC93,
CDYL2, EIF4G2, DNM1P47, PDZD7, ZNF623, ZNF704, PMS2, ATP11C, ERI2, EEF1A1P5, TMEM33, INIP, ADAM17, ZBTB6, CHEK2P2, AC003989.3, RP4-630J13.1, C14orf132, SPTBN2, H2BP1, SLC16A10, TSPY6P, AC009487.6, TTC3, TOR1AIP2
